# NKX6-1 (NK6 homeobox 1)

Organism: Homo sapiens
Source: ChEA3 tissue library, urinary
Content: genes co-expressed with the factor in samples of this tissue

Co-expressed genes (300):
ADGRA1, LOXHD1, GSC, NKX2-2, VAX1, AC073135.3, GSTM3P1, NEUROD6, FRG2FP, C1QL2, RP11-552J9.9, PCDH8, RP13-77O11.8, SSX15P, GRP, OR4E2, RP13-16H11.9, PRAC1, RP11-552J9.11, KRT40, SPPL2C, SLC18A3, LMX1A, PAX7, ARX,
KCNK18, OR4E1, SHISA7, SERTM1, TMEM114, SLC16A11, AMER2, ADARB2, UGT3A2, ADRA1D, GABRD, STMN4, SPHKAP, FRG2C, SOX1, ACTN2, ISM2, TRMT9B, CTC-327F10.1, TPTE2, CPLX1, DKK2, CYP26B1, LHX9, SIX6,
KRTAP4-11, MLC1, SSX19P, NEU4, KLK15, TMEM215, DRD2, STEAP1, SHANK1, FFAR3, RP13-34L8.7, EGR4, LINGO1, SLC38A8, GOT1L1, KLK3, TRGC1, PVALB, KRTAP10-6, AIFM1P1, HEPACAM2, SSX6P, ANKRD18DP, CTD-2021A8.3, RP11-728L1.1,
ALX4, JAKMIP2, GALNT17, ASCL4, RP11-369K16.1, ARPP21, REEP1, RP11-552J9.12, GPRC6A, SYN1, PGLYRP2, KRTAP10-13P, CSPG5, LAMB4, AC005077.14, RP11-38O23.7, INSYN1, PSG5, INPP5J, NR0B1, KRTAP21-1, BRINP2, CTB-16J4.1, CHAT, KIT,
CFTR, BDP1, RP11-344N17.12, PSKH2, OXGR1, CKMT1A, RP11-552J9.1, MYOM2, KRTAP10-8, GAL3ST2, ODAD3, SLCO5A1, OR13J1, MUC20P1, SCN1A, FOXI1, TMEM38A, RP11-159H10.1, KB-288A10.19, PGGHG, OR13E1P, UBE2QL1, SYNGR3, HCN2, PSG9,
CPT1B, NRN1, AVPR1A, DLG2, DMRT2, KDSR, RHCG, CTD-2197M16.1, SSX8P, TSPY20P, JPH1, IGHV3-71, RTL9, LIPI, RP11-157B13.13, RP11-157B13.3, ERP27, TLX2, RP11-552E4.3, PRKCB, TRAPPC2P7, TSHZ3, VN1R96P, GPR42, STRCP1,
MARCHF11, MARK2P11, TOX2, XG, RP11-185O21.1, NSUN6, AKAP7, CRHR1, GPR142, TRAV1-2, CEND1, HAP1, NPW, HAGHL, GRM2, CLNK, ENPP1, U82670.9, XAGE1B, NALF2, LONRF1, OR7E156P, PCDHB3, SEPTIN5, TMPRSS9,
XAGE1A, SCG2, SEZ6L2, ATP6V0D2, GDAP1, CALCB, CLEC11A, SYT4, NDST4, FRMPD2B, HOXD13, PCDHA3, LL0XNC01-37G1.2, SHTN1, ARC, STEAP3, SSX9P, KRTAP10-10, KMO, ATP2B2, OR1N1, KSR1, CLVS2, SSX3, AC073135.2,
ATP1A3, WDR70, SORCS2, TCERG1L, RPL7AP64, RP11-361A23.1, NPY, HOXC11, TMEM59L, SRRM3, YBX2, KRTAP4-12, TTLL6, PIP, RP11-69M1.1, POU6F1, TAFA5, SPTBN4, PUDPP2, NRG3, OR51A4, ADGRG2, PCDHB16, ECE2, STEAP2,
ZNF177, PCDHA2, RP11-5A19.5, SSX11P, ANKRD29, CCDC171, KLK1, DIRAS1, OLFM2, AP4B1, ERFE, GP1BB, RP3-474G15.1, CPXM2, PNMA3, EEF1A1P11, PCSK2, PHKA1, KRTAP10-7, CKMT1B, BRSK2, MTND2P20, LHFPL7, KRTAP12-4, MUC20,
SLC35F3, ADRB3, DPF3, EBF2, PACRG, ARL6, SYT13, RP11-380D15.2, MMP26, AGAP12P, FOXI3, CDH23, SYT17, ZNF276, ZDHHC23, RP11-748L13.2, TBC1D15, IGLV2-5, CHKB-CPT1B, MGAT5B, CACNA1B, MUPP, ABRAXAS1, NAT16, DOC2GP,
PAX3, SLC26A7, CA2, LHB, TNIK, IGSF21, ARAP1, MMP17, CHN2, SEZ6L, SLITRK1, PRKCD, DUSP5P1, BTBD17, TMEM151A, KRTAP5-3, MCF2, RP11-299H22.3, MYRIP, PLAGL2, SYCP2, UNC5A, RP11-13A1.2, SYNGR1, KLK4
